Organism: Homo sapiens
Source: CellMarker 2.0
Tissue: Thymus
Condition: normal

Marker genes (2):
- INSM1 (INSM transcriptional repressor 1): experiment (PMID 34659232)
- ASCL1 (achaete-scute family bHLH transcription factor 1): experiment (PMID 34659232)

Cell type: Immature medullary thymic epithelial cell, Thymus
Papers: Novel Combination of Surface Markers for the Reliable and Comprehensive Identification of Human Thymic Epithelial Cells by Flow Cytometry: Quantitation and Transcriptional Characterization of Thymic Stroma in a Pediatric Cohort. Frontiers in immunology 2021 (PMID 34659232)
